Organism: Homo sapiens
Source: miEAA, miRPathDB WikiPathways mature

microRNAs (23):
hsa-miR-6735-3p, hsa-miR-548ag, hsa-miR-208a-3p, hsa-miR-744-5p, hsa-miR-6866-5p, hsa-miR-200a-3p, hsa-miR-8059, hsa-miR-708-5p, hsa-miR-208b-3p, hsa-miR-15a-5p, hsa-miR-324-5p, hsa-miR-615-3p, hsa-miR-6750-5p, hsa-miR-16-5p, hsa-miR-92a-3p, hsa-miR-548au-3p, hsa-miR-331-3p, hsa-miR-503-5p, hsa-miR-4471, hsa-miR-6892-5p, hsa-miR-505-3p, hsa-miR-6822-5p, hsa-miR-6834-5p

microRNA set: Parkin-Ubiquitin Proteasomal System pathway
